PD186879
Homo sapiens, Probes & Drugs

Targets (4):
- ADORA1 (adenosine A1 receptor): cellular pActivity 7.42
- ADORA2A (adenosine A2a receptor): cellular pActivity 6.15
- ADORA2B (adenosine A2b receptor): cellular pActivity 7.37
- ADORA3 (adenosine A3 receptor): cellular pActivity 6.27
